# lateral ventricle development

Organism: Bos taurus
Source: Gene Ontology annotations
Aspect: biological process
Evidence codes: IEA electronic annotation; ISS sequence or structural similarity

The process whose specific outcome is the progression of the lateral ventricles over time, from the formation to the mature structure. The two lateral ventricles are a cavity in each of the cerebral hemispheres derived from the cavity of the embryonic neural tube. They are separated from each other by the septum pellucidum, and each communicates with the third ventricle by the foramen of Monro, through which also the choroid plexuses of the lateral ventricles become continuous with that of the third ventricle.

Genes annotated directly (4):
- A0AAF6YHR7: involved in, IEA
- AQP1 (aquaporin 1): involved in, ISS
- NUMB (NUMB endocytic adaptor protein): involved in, IEA
- NUMBL (NUMB like endocytic adaptor protein): involved in, IEA

Identifier: GO:0021670
Parent terms: is a animal gross anatomical part developmental process; part of telencephalon development; part of ventricular system development
